# mRNA functions: processing: cold shock

Organism: Caenorhabditis elegans
Source: WormCat

Genes (4):
- cey-1 (CSD domain-containing protein)
- cey-2 (CSD domain-containing protein)
- cey-3 (CSD domain-containing protein)
- cey-4 (CSD domain-containing protein)
